# ZNF280A (zinc finger protein 280A)

Organism: Homo sapiens
Source: ChEA3 tissue library, skin
Content: genes co-expressed with the factor in samples of this tissue

Co-expressed genes (300):
PMEL, CBX3P7, ANP32BP2, TRGV5P, RP5-1147A1.2, RP11-491H9.3, RP11-115N12.1, RP11-272L13.2, PLP1, SLC45A2, ROPN1, ACCSL, IGKV2-28, ASAH1, BIRC7, CA8, OR5J2, IGSF11, TYR, AP1S2, TMEM215, MLANA, CMTM5, FAM217A, LZTS1,
RP11-421E17.4, CTC-459F4.7, TRGV5, TRIB2, COL11A2, GPR158, TTYH2, EDNRB, MITF, SORT1, RPL35P3, IRF4, TRGV3, ROPN1B, TUBB4A, APOE, PRAME, GPR143, GAPDHS, AC103563.4, PLXNC1, ZNF970P, DIPK1B, CHADL, SLC24A5,
KCNA2, RRAGD, SNX10, PTPRJ, SHC4, UQCRHP4, NARS2, ALX1, CYP27A1, OR7E101P, PIR, ATP6V0E1P3, SOX10, ETV5, FMN1, IGHV1-18, ACP5, NSG1, POM121L6P, CAPN3, OC90, RLBP1, MLPH, GPM6B, DCT,
FOXD3, QPCT, ST3GAL5, CDK2, BCL2A1, FRG2JP, CTD-2195M15.1, HPS5, GPNMB, KCNJ13, FRG2DP, ATP4B, SLC23A2, GMPR, METTL9, HSPA12A, DAP3P1, RP11-20I6.1, TAMALIN, BCAN, GYG2, GARIN1A, MBP, KRTAP21-1, LYST,
RP11-440I14.4, BACE2, IL17D, GJB1, KAT2B, ZYG11AP1, FBXO7, CTNNB1, PNMA6A, TRIM51, SLC25A13, CRYL1, SEPTIN4, PTPRM, DIPK1C, HHATL, TRIM63, STK32A, CTSF, ATP6V1B2, ZNF704, IGSF3, SOHLH1, MAPK4, RNF144A,
CLCN7, CABLES1, RXRG, PLA1A, ALG3P1, TYRP1, TLE1, FGFR3P5, AIF1L, LGI4, SNCA, LGALS3BP, PAX3, WDFY1, CDH19, TRIM2, OSBPL9, DCAF12L1, HLA-G, A2M, RPL32, S100B, HACL2, ADCY1, PTTG1IP,
SLC18B1, TIGD4, GNG7, ST3GAL4, MLEC, ATP5PBP4, IGKV2D-28, TPCN2, LGI3, RAB27A, TNFRSF14, MAGED2, P2RX7, MAGEA12, CRTAC1, FCRLA, PAQR8, SOCS6, RPS15AP12, ZNF106, PSEN2, BCHE, ELOVL2, SPP1, ST6GALNAC3,
MYO5A, BP-21264C1.1, GPRC5B, ASPNAT, TRIM9, HLA-A, FARP2, RP11-59E19.3, ST3GAL6, GAS7, PLEKHH1, CERS1, CPN1, ZNF24, SLC5A10, CHST11, DUSP4, C1QA, SDCBP, RP11-203P23.2, CBX3, SLC25A4, OR52E5, SFTPC, EFHD1,
BAMBI, CTXND1, PRY, MYEF2, AMDHD2, HSF4, ST8SIA6, EEIG2, NKX2-4, ARHGEF11, FBLL1, MFSD12, TDRD7, RP11-712L6.8, RENBP, RP11-673D15.7, PRY2, TRIM6-TRIM34, NRTN, RP11-697E2.6, LRPAP1, IFNWP18, TMEM140, MEGF10, PHLPP1,
CYP2U1, AC093787.1, PARP10, TECTB, HPS4, CRTAP, TMEM229B, SLC6A8, CORO2B, LPGAT1, RAB6B, PSAP, FCGR1A, RP11-240G22.1, DSTYK, RP11-813P10.2, LHFPL2, LRRC63, IGSF8, TBC1D7, SGCD, OSBPL1A, BHLHE41, ETV1, ARHGAP42,
HMG20B, BMF, TDRD3, UCK1, FAM53B, HERC5, SLC6A15, CHRM1, RHOQ, PNMA8A, TOMM20, MXI1, CTC-507E12.1, CTAG1B, PNMA5, FOXO4, HCG9P5, RP11-357G3.1, FES, TSPAN3, MIMS2, PEBP1, RTP4, FAM222A, ATP1A1,
SLCO1C1, AKT3, OSTM1, MMP8, STAT5A, LMTK1, MAP3K11, RASSF3, LGALS3, SLC6A17, HPDL, CTAG1A, PAG1, FCGR3A, FTLP12, OR52E4, RARRES2P5, PLEKHB1, MBOAT1, MCOLN3, SCARB1, RNASE1, KIT, PPM1H, MMP17
